Organism: Mus musculus
Source: DIANA-TarBase v9

Targets supported by HITS-CLIP (3):
- Pik3ca (phosphatidylinositol-4,5-bisphosphate 3-kinase catalytic subunit alpha)
- Ccnd2 (cyclin D2)
- Nup50 (nucleoporin 50)

microRNA: mmu-miR-1912-3p
